Transcription factor: EZH2 (enhancer of zeste 2 polycomb repressive complex 2 subunit) (part 2 of 4)
Species: Homo sapiens
Database: TFLink, small- and large-scale evidence

Targets, continued:
EHD2 EHD3 EHD4 EHF EHHADH EHMT1 EHMT2 EI24 EID1 EID2 EID2B EIF1 EIF1AD EIF1AX EIF1B EIF2A EIF2AK1 EIF2AK2 EIF2AK3 EIF2AK4 EIF2B1 EIF2B2 EIF2B3 EIF2B4 EIF2B5
EIF2D EIF2S1 EIF2S2 EIF2S3 EIF3A EIF3B EIF3D EIF3F EIF3G EIF3H EIF3J EIF3K EIF3L EIF3M EIF4A1 EIF4A2 EIF4A3 EIF4B EIF4E EIF4E1B EIF4E2 EIF4E3 EIF4EBP1 EIF4EBP2 EIF4EBP3
EIF4ENIF1 EIF4G1 EIF4G2 EIF4G3 EIF4H EIF5 EIF5A EIF5A2 EIF5AL1 EIF5B EIF6 EIPR1 ELAC1 ELAC2 ELANE ELAPOR1 ELAPOR2 ELAVL2 ELAVL3 ELAVL4 ELF1 ELF2 ELF3 ELF4 ELF5
ELFN2 ELK1 ELK3 ELK4 ELL ELL2 ELL3 ELMO1 ELMO2 ELMO3 ELMOD1 ELMOD2 ELMOD3 ELN ELOA ELOA2 ELOB ELOC ELOF1 ELOVL1 ELOVL2 ELOVL3 ELOVL4 ELOVL5 ELOVL7
ELP1 ELP2 ELP3 ELP4 ELP5 ELP6 ELSPBP1 EMB EMC1 EMC10 EMC2 EMC3 EMC4 EMC6 EMC7 EMC9 EMCN EMD EME1 EME2 EMG1 EMID1 EMILIN1 EMILIN2 EMILIN3
EML1 EML2 EML3 EML4 EML5 EML6 EMP1 EMP2 EMP3 EMSY EMX1 EMX2 EN1 EN2 ENAH ENAM ENC1 ENDOD1 ENDOG ENDOV ENGASE ENHO ENKD1 ENKUR ENO1
ENO2 ENO3 ENO4 ENOPH1 ENOSF1 ENOX1 ENPEP ENPP1 ENPP2 ENPP3 ENPP4 ENPP5 ENSA ENTHD1 ENTPD1 ENTPD2 ENTPD3 ENTPD4 ENTPD5 ENTPD6 ENTPD7 ENTPD8 ENTR1 ENTREP1 ENTREP2
ENY2 EOGT EOMES EP300 EP400 EPAS1 EPB41 EPB41L1 EPB41L2 EPB41L3 EPB41L4A EPB41L4B EPB41L5 EPB42 EPC1 EPC2 EPCAM EPDR1 EPG5 EPHA1 EPHA10 EPHA2 EPHA3 EPHA4 EPHA5
EPHA6 EPHA7 EPHA8 EPHB1 EPHB2 EPHB3 EPHB4 EPHB6 EPHX1 EPHX2 EPHX3 EPHX4 EPM2A EPM2AIP1 EPN1 EPN2 EPN3 EPO EPOP EPOR EPPIN EPPK1 EPRS1 EPS15 EPS15L1
EPS8 EPS8L1 EPS8L2 EPS8L3 EPSTI1 EPX ERAL1 ERAP1 ERAP2 ERAS ERBB2 ERBB3 ERBB4 ERBIN ERC1 ERC2 ERCC1 ERCC3 ERCC4 ERCC5 ERCC6 ERCC6L ERCC6L2 ERCC8 EREG
ERF ERFE ERFL ERG ERG28 ERGIC1 ERGIC2 ERGIC3 ERH ERI1 ERI2 ERI3 ERICH1 ERICH2 ERICH3 ERICH5 ERICH6 ERICH6B ERLEC1 ERLIN2 ERMAP ERMN ERMP1 ERN1 ERN2
ERO1A ERO1B ERP29 ERP44 ERRFI1 ERV3-1 ERVK3-1 ERVMER34-1 ERVW-1 ESAM ESCO1 ESD ESF1 ESM1 ESPL1 ESPN ESPNL ESR1 ESR2 ESRP1 ESRP2 ESRRA ESRRB ESRRG ESS2
ESX1 ESYT1 ESYT2 ESYT3 ETAA1 ETF1 ETFA ETFB ETFBKMT ETFDH ETFRF1 ETHE1 ETNK1 ETNK2 ETNPPL ETS1 ETS2 ETV1 ETV3 ETV3L ETV4 ETV5 ETV6 ETV7 EVA1A
EVA1B EVA1C EVC EVC2 EVI5 EVI5L EVL EVPL EVPLL EVX1 EVX2 EWSR1 EXD1 EXD2 EXD3 EXO1 EXO5 EXOC1 EXOC1L EXOC2 EXOC3 EXOC3L1 EXOC3L4 EXOC4 EXOC5
EXOC6 EXOC6B EXOC7 EXOC8 EXOG EXOSC1 EXOSC10 EXOSC2 EXOSC3 EXOSC4 EXOSC5 EXOSC6 EXOSC7 EXOSC8 EXOSC9 EXPH5 EXT1 EXT2 EXTL2 EXTL3 EYA1 EYA2 EYA3 EYA4 EYS
EZH1 EZH2 EZR F10 F11 F11R F12 F13A1 F13B F2 F2R F2RL1 F2RL3 F3 F5 F7 F8 FA2H FAABTP FAAH FAAH2 FAAP20 FAAP24 FABP1 FABP3
FABP4 FABP5 FABP7 FADD FADS1 FADS2 FADS3 FADS6 FAF1 FAF2 FAH FAHD1 FAHD2A FAHD2B FAIM FAIM2 FAM107A FAM107B FAM110A FAM110B FAM110C FAM110D FAM111A FAM111B FAM114A1
FAM114A2 FAM117A FAM117B FAM120A FAM120A2P FAM120AOS FAM120B FAM124A FAM124B FAM131A FAM131B FAM131C FAM133A FAM133B FAM135A FAM135B FAM13A FAM13B FAM13C FAM149A FAM149B1 FAM151A FAM151B FAM153B FAM156A
FAM161A FAM161B FAM162A FAM162B FAM163A FAM163B FAM167A FAM168A FAM168B FAM169A FAM170B FAM171A1 FAM171A2 FAM171B FAM174A FAM174B FAM174C FAM177A1 FAM177B FAM178B FAM180A FAM181A FAM181B FAM182B FAM184A
FAM184B FAM187A FAM187B FAM193A FAM193B FAM194C FAM199X FAM204A FAM20A FAM20B FAM20C FAM216A FAM216B FAM217B FAM218A FAM219A FAM219B FAM220A FAM221A FAM221B FAM222A FAM222B FAM227A FAM227B FAM228A
FAM228B FAM229A FAM229B FAM234A FAM234B FAM237A FAM237B FAM240A FAM240B FAM240C FAM241A FAM241B FAM24A FAM24B FAM32A FAM3B FAM3C FAM3D FAM43A FAM43B FAM47E FAM50B FAM53A FAM53B FAM53C
FAM76A FAM76B FAM78A FAM78B FAM81A FAM89A FAM89B FAM8A1 FAM91A1 FAM95C FAM9B FANCA FANCB FANCC FANCD2 FANCD2OS FANCE FANCF FANCG FANCI FANCL FANCM FANK1 FAP FAR1
FAR2 FARP1 FARP2 FARS2 FARSB FAS FASN FASTK FASTKD1 FASTKD2 FASTKD3 FASTKD4 FASTKD5 FAT1 FAT2 FAT4 FAXC FBF1 FBH1 FBL FBLIM1 FBLL1 FBLN1 FBLN2 FBLN5
FBLN7 FBN1 FBN2 FBN3 FBP1 FBP2 FBRS FBRSL1 FBXL12 FBXL13 FBXL14 FBXL15 FBXL16 FBXL17 FBXL18 FBXL19 FBXL2 FBXL4 FBXL5 FBXL6 FBXL7 FBXL8 FBXL9P FBXO10 FBXO11
FBXO15 FBXO16 FBXO17 FBXO2 FBXO21 FBXO22 FBXO24 FBXO25 FBXO27 FBXO28 FBXO3 FBXO30 FBXO31 FBXO32 FBXO33 FBXO34 FBXO36 FBXO38 FBXO39 FBXO4 FBXO40 FBXO41 FBXO42 FBXO43 FBXO44
FBXO45 FBXO46 FBXO47 FBXO48 FBXO5 FBXO6 FBXO7 FBXO8 FBXO9 FBXW11 FBXW2 FBXW4 FBXW5 FBXW7 FBXW8 FBXW9 FCAMR FCAR FCER1A FCER2 FCF1 FCGR3A FCGRT FCHO1 FCHO2
FCHSD1 FCHSD2 FCMR FCN1 FCN2 FCN3 FCRL1 FCRL2 FCRL3 FCRL4 FCRL5 FCRL6 FCRLB FCSK FDFT1 FDPS FDX1 FDX2 FDXACB1 FECH FEM1A FEM1B FEN1 FER1L6 FERD3L
FERMT1 FERMT2 FERMT3 FERRY3 FES FETUB FEV FEZ1 FEZ2 FEZF1 FEZF2 FFAR1 FFAR3 FFAR4 FGB FGD3 FGD4 FGD5 FGD6 FGF1 FGF10 FGF11 FGF12 FGF13 FGF14
FGF16 FGF17 FGF18 FGF19 FGF2 FGF20 FGF21 FGF22 FGF23 FGF3 FGF4 FGF5 FGF6 FGF7 FGF8 FGF9 FGFBP1 FGFBP2 FGFBP3 FGFR1 FGFR1OP2 FGFR2 FGFR3 FGFR4 FGFRL1
FGG FGGY FGL1 FGR FH FHAD1 FHDC1 FHIP1A FHIP1B FHIP2A FHIP2B FHIT FHL1 FHL2 FHL3 FHL5 FHOD1 FHOD3 FIBCD1 FIBIN FIBP FICD FIG4 FIGLA FIGN
FIGNL2 FILIP1 FILIP1L FIMP1 FIP1L1 FIRRM FIS1 FITM1 FITM2 FIZ1 FJX1 FKBP10 FKBP11 FKBP14 FKBP15 FKBP1A FKBP1B FKBP2 FKBP3 FKBP4 FKBP5 FKBP7 FKBP8 FKBP9 FKRP
FKSG49 FKTN FLACC1 FLAD1 FLCN FLG2 FLI1 FLII FLNA FLNB FLNC FLOT1 FLOT2 FLRT1 FLRT2 FLRT3 FLT1 FLT3 FLT3LG FLT4 FLVCR1 FLVCR2 FLYWCH1 FLYWCH2 FMC1
FMN1 FMN2 FMNL1 FMNL2 FMNL3 FMO1 FMO2 FMO4 FMO5 FMOD FN1 FN3K FNBP1 FNBP1L FNBP4 FNDC1 FNDC10 FNDC11 FNDC3A FNDC3B FNDC4 FNDC5 FNDC7 FNDC8 FNIP1
FNIP2 FOCAD FOLH1 FOLR1 FOLR2 FOS FOSB FOSL1 FOSL2 FOXA1 FOXA2 FOXA3 FOXB1 FOXB2 FOXC1 FOXC2 FOXD1 FOXD2 FOXD3 FOXD4 FOXD4L1 FOXD4L3 FOXD4L4 FOXD4L5 FOXE1
FOXE3 FOXF1 FOXF2 FOXG1 FOXH1 FOXI1 FOXI2 FOXI3 FOXJ1 FOXJ2 FOXJ3 FOXK2 FOXL1 FOXL2 FOXL2NB FOXL3 FOXM1 FOXN2 FOXN3 FOXN4 FOXO1 FOXO3 FOXO4 FOXO6 FOXP1
FOXP2 FOXP3 FOXP4 FOXQ1 FOXR1 FOXRED1 FOXRED2 FOXS1 FPGS FPGT FPR1 FPR2 FRA10AC1 FRAS1 FRAT1 FRAT2 FREM1 FREM2 FREM3 FREY1 FRG1 FRMD1 FRMD3 FRMD4A FRMD4B
FRMD5 FRMD6 FRMD8 FRMPD1 FRMPD2 FRMPD4 FRRS1 FRRS1L FRS3 FRY FRYL FRZB FSAF1 FSBP FSCN1 FSCN2 FSD1 FSIP1 FSIP2 FST FSTL1 FSTL3 FSTL4 FSTL5 FTCD
FTCDNL1 FTH1 FTL FTMT FTO FUBP1 FUBP3 FUCA1 FUCA2 FUNDC1 FUNDC2 FUOM FURIN FUS FUT1 FUT2 FUT3 FUT4 FUT6 FUT7 FUT9 FUZ FXN FXR1 FXR2
FXYD1 FXYD2 FXYD3 FXYD5 FXYD6 FXYD7 FYB1 FYB2 FYCO1 FYN FYRD1 FYTTD1 FZD1 FZD10 FZD2 FZD3 FZD4 FZD5 FZD6 FZD7 FZD8 FZD9 FZR1 G0S2 G2E3
G3BP1 G3BP2 G6PC2 G6PC3 G6PD GAA GAB1 GAB2 GAB3 GAB4 GABARAP GABARAPL1 GABARAPL2 GABBR1 GABBR2 GABPB1 GABPB2 GABRA1 GABRA2 GABRA4 GABRA5 GABRA6 GABRB1 GABRB2 GABRB3
GABRD GABRE GABRG1 GABRG3 GABRP GABRQ GABRR1 GABRR3 GAD1 GAD2 GADD45B GADD45G GADD45GIP1 GADL1 GAGE10 GAK GAL GAL3ST1 GAL3ST2 GAL3ST3 GAL3ST4 GALC GALE GALK1 GALK2
GALM GALNS GALNT1 GALNT10 GALNT11 GALNT12 GALNT13 GALNT14 GALNT15 GALNT16 GALNT17 GALNT18 GALNT2 GALNT3 GALNT4 GALNT5 GALNT6 GALNT7 GALNT8 GALNT9 GALNTL6 GALP GALR1 GALR2 GALR3
GALT GAMT GAN GANAB GANC GAP43 GAPDH GAPDHS GAPT GAPVD1 GAR1 GAREM1 GAREM2 GARIN1A GARIN1B GARIN2 GARIN3 GARIN5A GARIN5B GARIN6 GARNL3 GARRE1 GARS1 GART GAS1
GAS2 GAS2L1 GAS2L3 GAS6 GAS7 GASK1A GASK1B GAST GATA1 GATA2 GATA3 GATA4 GATA5 GATA6 GATAD1 GATAD2A GATAD2B GATB GATC GATD1 GATM GBA1 GBA2 GBE1 GBGT1
GBP2 GBP4 GBP6 GBX1 GBX2 GC GCA GCAT GCC1 GCC2 GCFC2 GCG GCGR GCH1 GCHFR GCK GCKR GCLC GCLM GCM1 GCM2 GCN1 GCNT1 GCNT2 GCNT3
GCSAM GCSAML GCSH GDA GDAP1 GDAP1L1 GDAP2 GDE1 GDF1 GDF10 GDF11 GDF15 GDF2 GDF3 GDF5 GDF6 GDF7 GDF9 GDI2 GDNF GDPD1 GDPD3 GDPD4 GDPD5 GDPGP1
GEM GEMIN2 GEMIN4 GEMIN5 GEMIN6 GEMIN7 GEMIN8 GEN1 GET1 GET3 GET4 GFAP GFER GFI1 GFI1B GFM1 GFM2 GFOD1 GFOD2 GFPT1 GFPT2 GFRA1 GFRA2 GFRA3 GFRA4
GFY GGA1 GGA2 GGA3 GGCT GGCX GGH GGN GGNBP2 GGPS1 GGT1 GGT7 GGTLC2 GHDC GHITM GHR GHRH GHRHR GHRL GHSR GID4 GID8 GIGYF1 GIGYF2 GIMAP1
GIMAP1-GIMAP5 GIMAP2 GIMAP4 GIMAP5 GIMAP6 GIMAP7 GIMAP8 GIMD1 GIN1 GINS1 GINS2 GINS3 GINS4 GIP GIPC1 GIPC2 GIPC3 GIPR GIT1 GIT2 GJA3 GJA4 GJA5 GJB2 GJB3
GJB6 GJC1 GJC3 GJD2 GJD3 GJD4 GK GK5 GKAP1 GKN1 GKN2 GLB1 GLB1L GLB1L2 GLB1L3 GLCCI1 GLCE GLDC GLDN GLE1 GLG1 GLI1 GLI2 GLI3 GLI4
GLIPR1 GLIPR1L1 GLIPR1L2 GLIPR2 GLIS1 GLIS2 GLIS3 GLMN GLO1 GLP1R GLP2R GLRA1 GLRA2 GLRA3 GLRB GLRX2 GLRX3 GLRX5 GLS GLS2 GLT1D1 GLT6D1 GLT8D1 GLT8D2 GLTP
GLTPD2 GLUD1 GLUL GLYAT GLYATL1 GLYATL1B GLYATL2 GLYR1 GM2A GMCL1 GMDS GMEB1 GMEB2 GMFB GMIP GML GMNC GMPPA GMPPB GMPR GMPR2 GMPS GNA11 GNA12 GNA13
GNA14 GNA15 GNAI1 GNAI2 GNAI3 GNAL GNAO1 GNAQ GNAS GNAT1 GNAT2 GNAT3 GNAZ GNB1 GNB1L GNB2 GNB3 GNB4 GNB5 GNG10 GNG11 GNG12 GNG13 GNG2 GNG3
GNG4 GNG5 GNG7 GNG8 GNGT1 GNGT2 GNL1 GNL2 GNL3 GNLY GNMT GNPAT GNPDA1 GNPDA2 GNPNAT1 GNPTAB GNPTG GNRH1 GNS GOLGA1 GOLGA2 GOLGA3 GOLGA4 GOLGA5 GOLGA6A
GOLGA7 GOLGA7B GOLGA8A GOLGA8B GOLGA8M GOLGB1 GOLIM4 GOLM1 GOLM2 GOLPH3 GOLPH3L GOLT1A GOLT1B GON4L GOPC GORAB GORASP1 GORASP2 GOSR1 GOSR2 GOT1 GOT1L1 GOT2 GP1BA GP1BB
GP2 GP5 GP9 GPA33 GPAA1 GPALPP1 GPAM GPAT3 GPAT4 GPATCH11 GPATCH2 GPATCH2L GPATCH3 GPATCH4 GPATCH8 GPBP1 GPBP1L1 GPC1 GPC2 GPC3 GPC4 GPC5 GPC6 GPD1L GPD2
GPER1 GPHRA GPHRB GPI GPIHBP1 GPLD1 GPM6A GPM6B GPN2 GPN3 GPNMB GPR101 GPR107 GPR119 GPR12 GPR132 GPR135 GPR137 GPR137B GPR137C GPR139 GPR141 GPR142 GPR143 GPR148
GPR149 GPR15 GPR150 GPR153 GPR155 GPR156 GPR157 GPR158 GPR15LG GPR160 GPR161 GPR162 GPR17 GPR174 GPR176 GPR18 GPR180 GPR19 GPR21 GPR25 GPR26 GPR27 GPR3 GPR31 GPR33
GPR35 GPR37 GPR37L1 GPR39 GPR4 GPR50 GPR52 GPR55 GPR6 GPR61 GPR62 GPR63 GPR65 GPR68 GPR78 GPR83 GPR85 GPR87 GPR88 GPRASP1 GPRASP2 GPRC5A GPRC5B GPRC5C GPRIN1
GPRIN2 GPRIN3 GPS1 GPS2 GPSM1 GPSM2 GPT GPT2 GPX1 GPX3 GPX4 GPX5 GPX6 GPX7 GPX8 GRAMD1A GRAMD1B GRAMD1C GRAMD2A GRAMD2B GRAMD4 GRAP2 GRB10 GRB14 GRB2
GRB7 GREB1 GREB1L GREM1 GREM2 GRHL1 GRHL2 GRHL3 GRIA1 GRIA2 GRIA3 GRIA4 GRID1 GRID2 GRID2IP GRIFIN GRIK1 GRIK2 GRIK3 GRIK4 GRIK5 GRIN1 GRIN2A GRIN2B GRIN2C
GRIN2D GRIN3A GRIN3B GRINA GRIP1 GRIP2 GRK2 GRK3 GRK4 GRK6 GRK7 GRM1 GRM2 GRM3 GRM4 GRM5 GRM6 GRM7 GRM8 GRN GRP GRPEL1 GRPEL2 GRPR GRSF1
GRTP1 GRWD1 GRXCR1 GRXCR2 GSAP GSC GSC2 GSDMA GSDMD GSDME GSE1 GSG1L GSK3A GSK3B GSKIP GSN GSPT1 GSPT2 GSR GSS GSTA3 GSTA4 GSTA5 GSTCD GSTM2
GSTM3 GSTM4 GSTO1 GSTO2 GSTP1 GSTZ1 GSX1 GSX2 GTF2A1 GTF2A1L GTF2A2 GTF2B GTF2E1 GTF2E2 GTF2F1 GTF2F2 GTF2H1 GTF2H3 GTF2H4 GTF2H5 GTF2I GTF2IRD1 GTF3A GTF3C1 GTF3C2
GTF3C3 GTF3C4 GTF3C5 GTF3C6 GTPBP1 GTPBP2 GTPBP3 GTPBP4 GTPBP8 GTSE1 GTSF1 GTSF1L GUCA1A GUCA2A GUCY1A1 GUCY1A2 GUCY1B1 GUCY2C GUCY2D GUCY2F GUF1 GUK1 GULP1 GUSB GVQW3
GXYLT1 GXYLT2 GYG1 GYG2 GYPC GYS1 GYS2 GZF1 GZMK GZMM H1-0 H1-10 H1-2 H1-3 H1-4 H1-5 H1-8 H2AC1 H2AC11 H2AC12 H2AC18 H2AC20 H2AC21 H2AC25 H2AC4
H2AC6 H2AC7 H2AJ H2AX H2AZ1 H2AZ2 H2BC11 H2BC12 H2BC13 H2BC14 H2BC15 H2BC17 H2BC21 H2BC26 H2BC3 H2BC4 H2BC5 H2BC9 H2BK1 H2BW1 H3-3A H3-7 H3C1 H4C1 H6PD
HAAO HABP4 HACD1 HACD2 HACD3 HACD4 HACE1 HACL1 HACL2 HADH HADHA HADHB HAGH HAGHL HAMP HAND1 HAND2 HAO2 HAP1 HAPLN1 HAPLN2 HAPLN3 HAPLN4 HAPSTR1 HARBI1
HARS2 HAS1 HAS2 HAS3 HASPIN HAT1 HAUS1 HAUS2 HAUS3 HAUS4 HAUS5 HAUS6 HAUS7 HAUS8 HAVCR2 HAX1 HBA1 HBD HBE1 HBEGF HBG2 HBM HBP1 HBQ1 HCAR1
HCFC1R1 HCFC2 HCK HCLS1 HCN1 HCN2 HCN3 HCN4 HCRT HCRTR1 HCRTR2 HCST HDAC1 HDAC10 HDAC11 HDAC2 HDAC3 HDAC4 HDAC5 HDAC6 HDAC7 HDAC8 HDAC9 HDDC3 HDGF
HDGFL1 HDGFL2 HDGFL3 HDHD2 HDHD3 HDHD5 HDIP1 HDLBP HDX HEATR1 HEATR4 HEATR5A HEATR5B HEBP1 HEBP2 HECTD1 HECTD2 HECTD3 HECTD4 HECW1 HECW2 HEG1 HELB HELLS HELQ
HELT HELZ HELZ2 HEMGN HEMK1 HEMK2 HENMT1 HEPACAM HEPACAM2 HEPHL1 HEPN1 HERC1 HERC3 HERC4 HERC5 HERC6 HERPUD1 HERPUD2 HES1 HES2 HES3 HES4 HES5 HES6 HES7
HESX1 HEXA HEXB HEXD HEXIM1 HEY1 HEY2 HEYL HFM1 HGD HGF HGH1 HGS HGSNAT HHAT HHEX HHIP HHIPL1 HHIPL2 HHLA1 HHLA2 HIBADH HIBCH HIC1 HID1
HIF1A HIF3A HIGD1A HIGD1C HIGD2A HIGD2B HIKESHI HILPDA HINFP HINT1 HINT2 HINT3 HIP1 HIP1R HIPK1 HIPK2 HIPK3 HIRA HIVEP1 HIVEP2 HIVEP3 HJURP HJV HK1 HK2
HK3 HLA-B HLA-C HLA-DMB HLA-DOA HLA-DPA1 HLA-DPB1 HLA-DQA2 HLA-DQB2 HLA-DRA HLA-F HLA-G HLCS HLF HLTF HLX HM13 HMBOX1 HMBS HMCES HMCN1 HMCN2 HMG20A HMG20B HMGA1
HMGA2 HMGB1 HMGB2 HMGB3 HMGB4 HMGCL HMGCLL1 HMGCR HMGCS1 HMGCS2 HMGN1 HMGN2 HMGN4 HMGN5 HMGXB3 HMGXB4 HMHB1 HMMR HMOX1 HMSD HMX1 HMX2 HMX3 HNF1B HNF4A
HNF4G HNRNPA0 HNRNPA1 HNRNPA1L3 HNRNPA2B1 HNRNPA3 HNRNPAB HNRNPC HNRNPD HNRNPDL HNRNPF HNRNPH1 HNRNPH2 HNRNPH3 HNRNPK HNRNPL HNRNPLL HNRNPM HNRNPR HNRNPU HNRNPUL1 HNRNPUL2 HNRNPUL2-BSCL2 HOATZ HOMER1
HOMER2 HOMER3 HOMEZ HOOK1 HOOK2 HOOK3 HOPX HORMAD1 HORMAD2 HOXA1 HOXA10 HOXA11 HOXA13 HOXA2 HOXA3 HOXA4 HOXA5 HOXA6 HOXA7 HOXA9 HOXB1 HOXB13 HOXB2 HOXB3 HOXB4
HOXB5 HOXB6 HOXB7 HOXB8 HOXB9 HOXC10 HOXC11 HOXC12 HOXC13 HOXC4 HOXC5 HOXC6 HOXC8 HOXC9 HOXD1 HOXD10 HOXD11 HOXD12 HOXD13 HOXD3 HOXD4 HOXD8 HOXD9 HP HP1BP3
HPCA HPCAL1 HPCAL4 HPDL HPF1 HPGD HPN HPR HPS1 HPS3 HPS4 HPS5 HPS6 HPSE HPSE2 HR HRAS HRC HRCT1 HRG HRH1 HRH2 HRH3 HRK HRNR
HROB HS1BP3 HS2ST1 HS3ST1 HS3ST2 HS3ST3A1 HS3ST3B1 HS3ST4 HS3ST5 HS3ST6 HS6ST1 HS6ST2 HS6ST3 HSBP1 HSBP1L1 HSCB HSD11B1L HSD11B2 HSD17B1 HSD17B10 HSD17B11 HSD17B12 HSD17B14 HSD17B2 HSD17B3
HSD17B4 HSD17B6 HSD17B7 HSD17B8 HSD3B1 HSD3B2 HSD3B7 HSDL1 HSDL2 HSF2 HSF2BP HSF4 HSF5 HSH2D HSP90AA1 HSP90AB1 HSP90B1 HSPA12A HSPA12B HSPA13 HSPA14 HSPA4 HSPA4L HSPA5 HSPA6
HSPA9 HSPB1 HSPB2 HSPB2-C11orf52 HSPB3 HSPB6 HSPB7 HSPB8 HSPB9 HSPBAP1 HSPBP1 HSPD1 HSPE1 HSPE1-MOB4 HSPG2 HTATIP2 HTATSF1 HTD2 HTN3 HTR1A HTR1B HTR1D HTR1E HTR2A HTR2C
HTR3A HTR3B HTR3C HTR3D HTR3E HTR4 HTR5A HTR6 HTR7 HTRA1 HTRA2 HTRA3 HTRA4 HTT HUNK HUS1 HVCN1 HYAL1 HYAL3 HYAL4 HYCC2 HYDIN HYI HYKK HYLS1
HYOU1 IAH1 IAPP IARS1 IARS2 IBA57 IBTK ICA1 ICA1L ICAM1 ICAM3 ICAM4 ICAM5 ICE1 ICE2 ICMT ICOS ID1 ID2 ID3 ID4 IDE IDH1 IDH2 IDH3A
IDH3B IDI1 IDNK IDUA IER2 IER3IP1 IER5 IER5L IFFO2 IFI16 IFI27 IFI27L1 IFI27L2 IFI30 IFI35 IFI44 IFI44L IFI6 IFIH1 IFIT2 IFIT5 IFITM1 IFITM10 IFITM2 IFITM3
IFITM5 IFNA2 IFNA4 IFNA5 IFNAR1 IFNAR2 IFNG IFNGR1 IFNGR2 IFNL1 IFNL2 IFNL3 IFNL4 IFNLR1 IFRD1 IFT122 IFT140 IFT172 IFT20 IFT22 IFT25 IFT27 IFT38 IFT43 IFT46
IFT52 IFT54 IFT56 IFT57 IFT70A IFT70B IFT74 IFT80 IFT81 IFT88 IFTAP IGBP1 IGDCC3 IGDCC4 IGF1 IGF1R IGF2 IGF2BP1 IGF2BP2 IGF2BP3 IGF2R IGFBP1 IGFBP2 IGFBP3 IGFBP4
IGFBP5 IGFBP6 IGFBP7 IGFBPL1 IGFL1 IGFL3 IGFL4 IGFN1 IGHA1 IGHA2 IGHD IGHD1-1 IGHD3-10 IGHD3-9 IGHD5-12 IGHD6-19 IGHG1 IGHG3 IGHJ2 IGHJ3 IGHJ4 IGHJ5 IGHJ6 IGHM IGHMBP2
IGHV3-20 IGHV3-23 IGHV3-30 IGHV3-30-5 IGHV3-35 IGHV3-49 IGHV4-34 IGHV4-4 IGHV6-1 IGKC IGKJ1 IGKJ2 IGKJ3 IGKJ4 IGKJ5 IGKV1-12 IGKV1-27 IGKV1-5 IGKV1-9 IGKV1D-17 IGKV1D-42 IGKV1OR2-108 IGKV2-30 IGKV2D-26 IGKV2D-30
IGKV2D-40 IGKV3-11 IGKV3-7 IGKV3D-11 IGKV3D-20 IGKV4-1 IGKV6D-41 IGLC1 IGLC7 IGLJ1 IGLJ2 IGLJ3 IGLJ4 IGLJ5 IGLJ6 IGLJ7 IGLL1 IGLL5 IGLON5 IGLV1-36 IGLV1-40 IGLV1-44 IGLV1-47 IGLV10-54 IGLV11-55
IGLV2-14 IGLV2-23 IGLV2-33 IGLV3-1 IGLV3-10 IGLV3-12 IGLV3-16 IGLV3-19 IGLV3-21 IGLV3-22 IGLV4-3 IGLV4-60 IGLV5-37 IGLV5-45 IGLV5-48 IGLV6-57 IGLV7-43 IGLV7-46 IGLV8-61 IGLV9-49 IGSF1 IGSF10 IGSF11 IGSF21 IGSF22
IGSF23 IGSF3 IGSF5 IGSF6 IGSF8 IGSF9 IGSF9B IHH IHO1 IK IKBIP IKBKB IKBKE IKBKG IKZF1 IKZF2 IKZF3 IKZF4 IKZF5 IL10 IL10RA IL10RB IL11 IL12A IL12B
IL12RB1 IL12RB2 IL13 IL13RA1 IL15 IL15RA IL16 IL17A IL17B IL17C IL17D IL17F IL17RA IL17RB IL17RC IL17RD IL17RE IL17REL IL18R1 IL18RAP IL19 IL1B IL1R1 IL1R2 IL1RAP
IL1RAPL1 IL1RAPL2 IL20 IL20RA IL20RB IL21R IL22 IL22RA1 IL22RA2 IL23A IL23R IL24 IL25 IL26 IL27RA IL2RA IL2RB IL31 IL31RA IL33 IL33R IL36A IL36G IL36R IL36RN
IL37 IL40 IL4I1 IL4R IL5 IL5RA IL6 IL6R IL6ST IL7 IL7R IL9 ILDR1 ILDR2 ILF2 ILF3 ILK ILKAP ILRUN IMMP1L IMMP2L IMMT IMP3 IMP4 IMPA1
IMPA2 IMPACT IMPDH1 IMPDH2 IMPG1 IMPG2 INA INAFM1 INAFM2 INAVA INCA1 INCENP INF2 ING1 ING2 ING3 ING4 ING5 INHA INHBA INHBB INHBC INIP INKA1 INKA2
INMT INO80 INO80B INO80B-WBP1 INO80C INO80D INO80E INPP1 INPP4A INPP4B INPP5A INPP5B INPP5F INPP5K INPPL1 INS INS-IGF2 INSC INSIG1 INSIG2 INSL5 INSL6 INSM1 INSM2 INSR
INSRR INSYN1 INSYN2A INTS1 INTS10 INTS11 INTS12 INTS13 INTS14 INTS2 INTS3 INTS4 INTS5 INTS6 INTS7 INTS8 INTS9 INTU INVS IP6K1 IP6K2 IP6K3 IPCEF1 IPMK IPO11
IPO13 IPO4 IPO5 IPO7 IPO8 IPO9 IPPK IQANK1 IQCB1 IQCC IQCE IQCF1 IQCF2 IQCF3 IQCF5 IQCF6 IQCH IQCJ IQCJ-SCHIP1 IQCN IQGAP1 IQGAP2 IQGAP3 IQSEC1 IQSEC2
IQSEC3 IQUB IRAG1 IRAG2 IRAK1BP1 IRAK2 IRAK3 IRAK4 IREB2 IRF1 IRF2 IRF2BP1 IRF2BP2 IRF2BPL IRF3 IRF4 IRF5 IRF8 IRF9 IRGM IRGQ IRS1 IRS2 IRS4 IRX1
IRX2 IRX2-DT IRX3 IRX4 IRX5 IRX6 ISCA1 ISCA2 ISCU ISG15 ISG20 ISG20L2 ISL1 ISL2 ISLR ISLR2 ISM1 ISM2 ISOC1 ISOC2 IST1 ISY1 ISYNA1 ITCH ITFG2
ITGA1 ITGA10 ITGA11 ITGA2 ITGA2B ITGA3 ITGA4 ITGA5 ITGA6 ITGA7 ITGA8 ITGA9 ITGAD ITGAE ITGAL ITGAM ITGAV ITGAX ITGB1 ITGB1BP1 ITGB2 ITGB3 ITGB3BP ITGB4 ITGB5
ITGB6 ITGB7 ITGB8 ITIH2 ITIH3 ITIH4 ITIH5 ITIH6 ITK ITLN1 ITLN2 ITM2B ITM2C ITPKA ITPKB ITPKC ITPR1 ITPR2 ITPR3 ITPRID1 ITPRID2 ITPRIP ITPRIPL1 ITPRIPL2 ITSN1
ITSN2 IVD IVL IVNS1ABP IWS1 IYD IZUMO1R IZUMO2 IZUMO4 JADE1 JADE2 JADE3 JAG1 JAG2 JAGN1 JAK1 JAK2 JAK3 JAKMIP1 JAKMIP2 JAM2 JAM3 JAML JARID2 JAZF1
JCAD JDP2 JHY JKAMP JMJD1C JMJD4 JMJD6 JMJD7 JMJD8 JMY JOSD1 JOSD2 JPH1 JPH2 JPH3 JPH4 JPT2 JRK JRKL JSRP1 JTB JUN JUNB JUND JUP
KALRN KANK1 KANK2 KANK3 KANK4 KANSL1 KANSL1L KANSL2 KANSL3 KANTR KASH5 KAT14 KAT2A KAT2B KAT5 KAT6A KAT6B KAT7 KATNA1 KATNAL1 KATNAL2 KATNB1 KATNBL1 KATNIP KAZALD1
KAZN KBTBD11 KBTBD12 KBTBD13 KBTBD2 KBTBD3 KBTBD4 KBTBD6 KBTBD7 KBTBD8 KCMF1 KCNA1 KCNA10 KCNA2 KCNA3 KCNA4 KCNA5 KCNA6 KCNA7 KCNAB1 KCNAB2 KCNAB3 KCNB1 KCNB2 KCNC1
KCNC2 KCNC3 KCNC4 KCND2 KCND3 KCNE2 KCNE3 KCNE4 KCNF1 KCNG1 KCNG2 KCNG3 KCNG4 KCNH1 KCNH2 KCNH3 KCNH4 KCNH5 KCNH6 KCNH7 KCNH8 KCNIP1 KCNIP2 KCNIP3 KCNIP4
KCNJ10 KCNJ11 KCNJ12 KCNJ15 KCNJ2 KCNJ3 KCNJ4 KCNJ5 KCNJ5-AS1 KCNJ6 KCNJ8 KCNJ9 KCNK1 KCNK10 KCNK12 KCNK13 KCNK15 KCNK16 KCNK17 KCNK18 KCNK2 KCNK3 KCNK4 KCNK5 KCNK6
KCNK9 KCNMA1 KCNMB1 KCNMB2 KCNMB3 KCNMB4 KCNN1 KCNN2 KCNN3 KCNQ1 KCNQ2 KCNQ3 KCNQ4 KCNQ5 KCNS1 KCNS2 KCNS3 KCNT1 KCNT2 KCNV1 KCP KCTD1 KCTD10 KCTD11 KCTD12
KCTD13 KCTD14 KCTD15 KCTD16 KCTD17 KCTD18 KCTD19 KCTD2 KCTD20 KCTD3 KCTD5 KCTD6 KCTD7 KCTD8 KCTD9 KDELR1 KDELR2 KDELR3 KDF1 KDM1A KDM2A KDM2B KDM3A KDM3B KDM4A
KDM4B KDM4C KDM4D KDM4E KDM4F KDM5A KDM5B KDM5C KDM6A KDM6B KDM7A KDM8 KDR KDSR KEAP1 KEL KERA KHDC1 KHDC4 KHDRBS1 KHDRBS2 KHDRBS3 KHK KHNYN KHSRP
KIAA0040 KIAA0232 KIAA0319 KIAA0319L KIAA0408 KIAA0513 KIAA0586 KIAA0753 KIAA0825 KIAA0930 KIAA1143 KIAA1191 KIAA1210 KIAA1217 KIAA1328 KIAA1549 KIAA1549L KIAA1586 KIAA1614 KIAA1671 KIAA1755 KIAA1958 KIAA2012 KICS2 KIDINS220
KIF11 KIF12 KIF13A KIF13B KIF14 KIF15 KIF16B KIF17 KIF18A KIF18B KIF19 KIF1A KIF1B KIF1C KIF20A KIF20B KIF21A KIF21B KIF22 KIF23 KIF24 KIF25 KIF26A KIF26B KIF27
KIF2A KIF2B KIF2C KIF3A KIF3B KIF3C KIF5A KIF5B KIF5C KIF6 KIF7 KIF9 KIFAP3 KIFBP KIFC1 KIFC2 KIFC3 KIN KIR2DL3 KIR3DX1 KIRREL1 KIRREL2 KIRREL3 KISS1R KIT
KITLG KIZ KL KLB KLC1 KLC2 KLC3 KLF1 KLF10 KLF11 KLF12 KLF13 KLF14 KLF15 KLF16 KLF2 KLF3 KLF4 KLF5 KLF6 KLF7 KLF8 KLF9 KLHDC1 KLHDC10
KLHDC2 KLHDC3 KLHDC4 KLHDC7A KLHDC7B KLHDC8A KLHDC8B KLHDC9 KLHL10 KLHL11 KLHL12 KLHL14 KLHL17 KLHL18 KLHL2 KLHL20 KLHL21 KLHL22 KLHL23 KLHL24 KLHL25 KLHL26 KLHL27 KLHL29 KLHL3
KLHL32 KLHL33 KLHL34 KLHL35 KLHL36 KLHL4 KLHL40 KLHL42 KLHL5 KLHL6 KLHL7 KLHL8 KLHL9 KLK1 KLK10 KLK11 KLK12 KLK13 KLK14 KLK15 KLK2 KLK3 KLK4 KLK5 KLK6
KLK7 KLK8 KLK9 KLKB1 KLRC1 KLRC4 KLRC4-KLRK1 KLRD1 KLRF2 KLRG1 KLRG2 KLRK1 KMO KMT2A KMT2B KMT2C KMT2D KMT2E KMT5A KMT5B KMT5C KNCN KNDC1 KNG1 KNOP1
KNSTRN KNTC1 KPLCE KPNA1 KPNA3 KPNA4 KPNA5 KPNA6 KPNB1 KPRP KPTN KRABD1 KRABD2 KRABD3 KRABD5 KRAS KRCC1 KREMEN1 KREMEN2 KRI1 KRIT1 KRR1 KRT1 KRT14 KRT16
KRT17 KRT18 KRT19 KRT2 KRT20 KRT222 KRT23 KRT24 KRT25 KRT26 KRT27 KRT28 KRT31 KRT33A KRT34 KRT36 KRT38 KRT39 KRT4 KRT40 KRT5 KRT6A KRT6B KRT6C KRT7
KRT71 KRT72 KRT73 KRT74 KRT75 KRT76 KRT77 KRT78 KRT79 KRT8 KRT80 KRT81 KRT82 KRT83 KRT84 KRT85 KRT86 KRT9 KRTAP1-1 KRTAP1-3 KRTAP1-5 KRTAP10-11 KRTAP10-12 KRTAP10-2 KRTAP10-3
KRTAP10-4 KRTAP10-6 KRTAP10-7 KRTAP10-9 KRTAP11-1 KRTAP12-1 KRTAP12-2 KRTAP12-3 KRTAP12-4 KRTAP16-1 KRTAP17-1 KRTAP19-1 KRTAP19-7 KRTAP2-3 KRTAP2-4 KRTAP20-2 KRTAP20-4 KRTAP24-1 KRTAP27-1 KRTAP29-1 KRTAP3-1 KRTAP3-2 KRTAP3-3 KRTAP4-1 KRTAP4-2
KRTAP4-3 KRTAP4-4 KRTAP4-5 KRTAP4-6 KRTAP4-9 KRTAP5-1 KRTAP5-10 KRTAP5-4 KRTAP5-5 KRTAP5-7 KRTAP5-9 KRTAP8-1 KRTAP9-1 KRTAP9-2 KRTAP9-3 KRTAP9-4 KRTAP9-6 KRTAP9-8 KRTAP9-9 KRTCAP2 KRTCAP3 KRTDAP KSR1 KSR2 KTI12
KTN1 KXD1 KY KYAT3 KYNU L1CAM L1TD1 L2HGDH L3HYPDH L3MBTL1 L3MBTL2 L3MBTL3 L3MBTL4 LACC1 LACRT LACTB LACTB2 LAD1 LAIR1 LAIR2 LALBA LAMA1 LAMA2 LAMA3 LAMA4
LAMA5 LAMB1 LAMB2 LAMB3 LAMB4 LAMC1 LAMC2 LAMC3 LAMP1 LAMP3 LAMP5 LAMTOR2 LAMTOR3 LAMTOR4 LAMTOR5 LANCL1 LANCL2 LANCL3 LAP3 LAPTM4A LAPTM4B LAPTM5 LARGE1 LARGE2 LARP1
LARP1B LARP4 LARP6 LARP7 LARS1 LARS2 LAS1L LASP1 LATS1 LATS2 LAX1 LAYN LBH LBHD1 LBHD2 LBP LBR LBX1 LBX2 LCA5 LCA5L LCAT LCE1A LCE1B LCE1C
LCE1D LCE1E LCE1F LCE2A LCE2B LCE2D LCE3A LCE3C LCE3D LCE4A LCE5A LCE6A LCK LCLAT1 LCMT2 LCN1 LCN10 LCN12 LCN15 LCN6 LCN8 LCN9 LCNL1 LCOR LCORL
LCP1 LCP2 LCTL LDAF1 LDAH LDB1 LDB2 LDB3 LDHA LDHAL6B LDHB LDHC LDLR LDLRAD1 LDLRAD2 LDLRAD3 LDLRAD4 LDLRAP1 LECT2 LEF1 LEFTY1 LEFTY2 LEKR1 LELP1 LEMD1
LEMD2 LEMD3 LEO1 LEP LEPR LEPROT LEPROTL1 LETM1 LETM2 LETMD1 LEUTX LFNG LGALS12 LGALS2 LGALS3 LGALS3BP LGALS8 LGALSL LGI1 LGI2 LGI3 LGI4 LGMN LGR4 LGR5
LGR6 LGSN LHB LHCGR LHFPL2 LHFPL3 LHFPL4 LHFPL5 LHFPL6 LHPP LHX1 LHX2 LHX3 LHX4 LHX5 LHX6 LHX8 LHX9 LIAS LIAT1 LIF LIFR LIG1 LIG3 LIG4
LILRA1 LILRA2 LILRA4 LILRA5 LILRB1 LILRB2 LILRB3 LILRB4 LILRB5 LIMA1 LIMCH1 LIMD1 LIMD2 LIME1 LIMK1 LIMK2 LIMS1 LIMS2 LIN28A LIN28B LIN37 LIN52 LIN54 LIN7A LIN7B
LIN7C LIN9 LINC02694 LINC02881 LINC02898 LINC02961 LINC03040 LINC03041 LINC03042 LINGO1 LINGO3 LINGO4 LIPA LIPE LIPG LIPH LIPI LIPM LIPN LIPT1 LIPT2 LITAF LITAFD LIX1 LIX1L
LKAAEAR1 LLGL1 LLGL2 LLPH LMAN1 LMAN1L LMAN2 LMAN2L LMBR1 LMBR1L LMBRD1 LMBRD2 LMCD1 LMF1 LMF2 LMLN LMNA LMNB1 LMNB2 LMNTD1 LMNTD2 LMO1 LMO2 LMO3 LMO4
LMO7 LMO7DN LMOD1 LMOD3 LMTK1 LMTK2 LMTK3 LMX1A LMX1B LNP1 LNPEP LNPK LNX1 LNX2 LOC102723971 LOC112694756 LOC114841037 LOC645967 LOC730098 LONP1 LONP2 LONRF1 LONRF2 LONRF3 LORICRIN
LOX LOXHD1 LOXL1 LOXL2 LOXL3 LOXL4 LPAR1 LPAR2 LPAR3 LPAR4 LPAR6 LPCAT1 LPCAT2 LPCAT3 LPCAT4 LPGAT1 LPIN1 LPIN2 LPIN3 LPL LPO LPP LPXN LRAT LRATD1
LRATD2 LRBA LRCH1 LRCH2 LRCH3 LRCH4 LRCOL1 LRFN2 LRFN4 LRFN5 LRGUK LRIF1 LRIG1 LRIG2 LRIG3 LRIT1 LRIT3 LRMDA LRP1 LRP10 LRP11 LRP12 LRP1B LRP2 LRP2BP
LRP3 LRP4 LRP5 LRP5L LRP6 LRP8 LRPAP1 LRPPRC LRR1 LRRC1 LRRC10B LRRC14 LRRC14B LRRC15 LRRC17 LRRC18 LRRC2 LRRC20 LRRC23 LRRC24 LRRC25 LRRC26 LRRC27 LRRC28 LRRC3
LRRC30 LRRC31 LRRC32 LRRC34 LRRC36 LRRC37A3 LRRC37B LRRC38 LRRC3B LRRC4 LRRC40 LRRC41 LRRC42 LRRC43 LRRC45 LRRC46 LRRC47 LRRC4B LRRC4C LRRC52 LRRC53 LRRC55 LRRC56 LRRC57 LRRC58
LRRC59 LRRC61 LRRC63 LRRC7 LRRC71 LRRC72 LRRC74A LRRC74B LRRC75A LRRC75B LRRC8A LRRC8B LRRC8C LRRC8D LRRC8E LRRC9 LRRCC1 LRRD1 LRRFIP1 LRRFIP2 LRRIQ1 LRRIQ3 LRRIQ4 LRRK1 LRRK2
LRRN1 LRRN2 LRRN4 LRRN4CL LRRTM1 LRRTM3 LRRTM4 LRSAM1 LRTM2 LRWD1 LSAMP LSG1 LSM1 LSM10 LSM11 LSM14B LSM4 LSM5 LSM6 LSM8 LSMEM2 LSP1 LSR LSS LTA
LTAP1 LTB4R LTBP1 LTBP2 LTBP3 LTBP4 LTC4S LTF LTK LTN1 LTO1 LTV1 LUC7L LUC7L2 LUC7L3 LURAP1 LURAP1L LUZP1 LUZP2 LVRN LXN LY6E LY6G5C LY6G6D LY6G6E
LY6H LY6K LY6L LY75 LY86 LY9 LYAR LYG2 LYL1 LYN LYNX1 LYPD1 LYPD3 LYPD5 LYPD6 LYPD6B LYPLA1 LYPLA2 LYPLAL1 LYRM2 LYRM4 LYRM7 LYRM9 LYSET LYSMD1
LYSMD2 LYSMD4 LYST LYVE1 LYZL2 LYZL6 LZIC LZTFL1 LZTR1 LZTS1 LZTS2 LZTS3 M1AP M6PR MAB21L1 MAB21L2 MAB21L3 MACC1 MACF1 MACIR MACO1 MACROD1 MACROD2 MACROH2A1 MACROH2A2
MAD1L1 MAD2L1 MAD2L1BP MAD2L2 MADCAM1 MADD MAEA MAEL MAF MAF1 MAFA MAFB MAFF MAFG MAFK MAG MAGEA11 MAGEB1 MAGEB5 MAGED1 MAGED2 MAGEE1 MAGEF1 MAGEH1 MAGEL2
MAGI1 MAGI2 MAGI3 MAGIX MAGOH MAGOHB MAIP1 MAJIN MAK MAL MAL2 MALL MALRD1 MALT1 MAMDC2 MAMDC4 MAML1 MAML2 MAML3 MAMLD1 MAMSTR MAN1A1 MAN1A2 MAN1B1 MAN1C1
MAN2A1 MAN2A2 MAN2B1 MAN2B2 MAN2C1 MANBA MANBAL MANEAL MANF MANSC1 MAOA MAP10 MAP1A MAP1B MAP1LC3B MAP1LC3B2 MAP2 MAP2K1 MAP2K2 MAP2K3 MAP2K4 MAP2K5 MAP2K6 MAP2K7 MAP3K1
MAP3K10 MAP3K11 MAP3K12 MAP3K13 MAP3K14 MAP3K15 MAP3K19 MAP3K2 MAP3K20 MAP3K21 MAP3K3 MAP3K4 MAP3K5 MAP3K6 MAP3K7 MAP3K7CL MAP3K8 MAP3K9 MAP4 MAP4K1 MAP4K2 MAP4K3 MAP4K4 MAP4K5 MAP6
MAP6D1 MAP7 MAP7D1 MAP7D2 MAP9 MAPDA MAPK1 MAPK10 MAPK11 MAPK12 MAPK13 MAPK14 MAPK15 MAPK1IP1L MAPK3 MAPK4 MAPK6 MAPK7 MAPK8 MAPK8IP1 MAPK8IP2 MAPK8IP3 MAPK9 MAPKAPK2 MAPKAPK3
MAPKAPK5 MAPKBP1 MAPRE2 MAPRE3 MAPT MARCHF1 MARCHF10 MARCHF11 MARCHF3 MARCHF4 MARCHF5 MARCHF6 MARCHF7 MARCHF8 MARCHF9 MARCKS MARCKSL1 MARCO MARCOL MARK1 MARK2 MARK3 MARK4 MARS1 MARVELD1
MARVELD2 MARVELD3 MASP1 MASP2 MAST1 MAST2 MAST3 MAST4 MASTL MAT1A MAT2A MAT2B MATCAP1 MATCAP2 MATK MATN2 MATN3 MATN4 MATR3 MAU2 MAVS MAX MAZ MB21D2 MBD1
MBD2 MBD3 MBD3L1 MBD4 MBD5 MBD6 MBIP MBLAC1 MBLAC2 MBNL1 MBNL3 MBOAT1 MBOAT2 MBOAT4 MBP MBTD1 MBTPS1 MBTPS2 MC1R MC2R MC3R MC5R MCAM MCAT MCC
MCCC1 MCCC2 MCEE MCEMP1 MCF2 MCF2L MCF2L2 MCFD2 MCHR1 MCHR2 MCIDAS MCL1 MCM10 MCM2 MCM3 MCM3AP MCM4 MCM5 MCM6 MCM9 MCMBP MCMDC2 MCOLN1 MCOLN2 MCOLN3
MCPH1 MCRIP1 MCRIP2 MCRS1 MCTP1 MCTP2 MCU MCUB MCUR1 MDFI MDFIC MDGA1 MDGA2 MDH1 MDH2 MDK MDM2 MDM4 MDN1 MDP1 MDS2 ME1 ME2 ME3 MEAF6
MEAK7 MECOM MECR MED1 MED10 MED11 MED12 MED12L MED13 MED13L MED14 MED15 MED16 MED17 MED18 MED19 MED20 MED21 MED22 MED23 MED24 MED25 MED26 MED28 MED29
MED30 MED31 MED4 MED6 MED7 MED8 MEDAG MEF2A MEF2B MEF2C MEF2D MEFV MEGF10 MEGF11 MEGF6 MEGF8 MEGF9 MEI1 MEIG1 MEIKIN MEIOB MEIOC MEIS1 MEIS2 MEIS3
MELK MELTF MEMO1 MEOX1 MEOX2 MEPCE MEPE MERTK MESD MESP1 MESP2 MEST MET METAP1 METAP1D METAP2 METRN METRNL METTL1 METTL13 METTL14 METTL15 METTL16 METTL17 METTL18
METTL21A METTL22 METTL23 METTL24 METTL25 METTL25B METTL26 METTL2A METTL3 METTL4 METTL5 METTL6 METTL8 MEX3A MEX3B MEX3C MEX3D MFAP1 MFAP2 MFAP3 MFAP3L MFAP4 MFAP5 MFF MFGE8
MFHAS1 MFN1 MFN2 MFNG MFRP MFSD1 MFSD11 MFSD2A MFSD2B MFSD6 MFSD6L MFSD8 MGA MGAM MGARP MGAT1 MGAT3 MGAT4A MGAT4B MGAT4D MGAT5 MGAT5B MGLL MGME1 MGMT
MGP MGRN1 MGST1 MGST2 MGST3 MIA MIA-RAB4B MIA2 MIA3 MIB1 MIB2 MICAL2 MICAL3 MICALL1 MICB MICOS10 MICOS10-NBL1 MICOS13 MICU2 MICU3 MID1 MID2 MIDEAS MIDN MIER1
MIER3 MIF MIF4GD MIGA1 MIGA2 MIIP MILR1 MIMS1 MIMS2 MINAR1 MINDY1 MINDY2 MINDY3 MINDY4B MINPP1 MIOS MIOX MIP MIPEP MIPOL1 MIR1915HG MIR9-1HG MIS12 MIS18A MIS18BP1
MISFA MISO1 MISP3 MITD1 MITF MIX23 MIXL1 MKI67 MKKS MKLN1 MKNK1 MKNK2 MKRN1 MKRN2 MKRN2OS MKRN3 MKS1 MKX MLC1 MLEC MLF1 MLF2 MLH1 MLH3 MLIP
MLKL MLLT10 MLLT3 MLLT6 MLN MLNR MLPH MLST8 MLX MLXIP MLXIPL MLYCD MMAA MMACHC MMD MMD2 MME MMEL1 MMP1 MMP11 MMP15 MMP16 MMP17 MMP19 MMP2
MMP20 MMP23B MMP24 MMP24OS MMP25 MMP26 MMP28 MMP7 MMP9 MMRN1 MMRN2 MMS19 MMS22L MMUT MN1 MNAT1 MND1 MNMIP1 MNS1 MNT MNX1 MOAP1 MOB1A MOB1B MOB2
MOB3A MOB3B MOB3C MOB4 MOBP MOCOS MOCS1 MOCS2 MOCS3 MOG MOGAT1 MOGAT3 MOGS MOK MON1A MON1B MON2 MORC1 MORC2 MORC3 MORF4L1 MORF4L2 MORN1 MORN2 MORN3
